Gene set: TASK1
Species: Homo sapiens
Database: Harmonizome dataset COSMIC Cell Line Gene Mutation Profiles
Description: cell line derived from -666 (Catalogue of Somatic Mutations In Cancer)
Set type: cell line
Association: gene-cell line associations by mutation of gene in cell line
Measurement: gene mutation by data aggregation

Genes (481):
SSC5D, NEB, MAPK6, CD200R1L, EXOC4, PCMTD1, ENPP6, ZNF556, URB2, UGT2B15, PRDM7, GLCE, SLC22A24, KIF26A, CCNG1, GLB1L3, OR2M5, EPHB3, MET, FBXW2, SLC15A2, IRF8, HPGD, SLC26A7, SPATA31D4,
OR4A5, RNASET2, CDCA3, KIF19, PNISR, KIF12, ABCB4, RYR1, TNN, SPEF2, DMBT1, HP, SYDE2, BTN2A1, FREM1, MRPS12, TRPC7, UBA6, COL9A1, EML4, ADAMTS5, COL27A1, CC2D1B, MUC16, FRMD7,
MAP3K21, CRYGA, TIGD3, JDP2, KALRN, SLC6A19, TACC2, ZNF471, ALPK3, SPATA31D1, UBE2O, PDE11A, CFAP144, CCDC91, ZNF90, SLC12A2, WHRN, KRTAP10-6, DMXL1, AGAP10P, ITPRID1, DRC9, KRT74, IFI27L2, TANC1,
TNKS, BOC, DUSP19, ATP2B3, SYT15, DCDC2B, TMEM43, ZNF569, ATP1B1, HLA-C, OR4C16, ZNF765, SECISBP2, CTH, RAB4B, IGF1R, HOOK2, RIF1, TRIML2, BTBD7, PZP, BCL9, SLC2A11, MYO10, GPC4,
LGALS9C, DGKD, PCDHA3, PKP2, CPNE5, ATP8B4, DNMT3A, E2F3, DQX1, DMD, GFAP, DRC12, P2RY13, FREM3, PKD1, PRRC2B, TONSL, HYDIN, COG1, ANK2, MAPK8IP2, ATG2B, DHRS7B, ATP7B, CUBN,
PARL, PAK5, ZSCAN20, ANKRD11, MUC4, HTT, PDCL3, ZNF675, OFD1, VSX1, ADAM21, TAS2R14, CCDC141, SNX21, TEKT4, MYLK2, BEAN1, PITRM1, TRIP4, KLHL32, CHD1L, CCHCR1, STAU1, BAG5, RPL35A,
SCFD1, TUBGCP6, CEMIP2, MCM2, AHNAK2, GGT1, SLC44A4, RFX1, MDFIC, TNK1, GRAMD1A, EIF2B3, P3H2, UGT1A3, STAG2, CPNE6, KMT2C, LTBP2, VTI1A, HOXA11, ZSCAN16, TRIOBP, FCRL2, NAT8, SLC4A4,
KANK1, SLFN11, CLCN2, AP3B2, NTMT2, CAPS2, GSR, FRG2C, FNDC3A, UNKL, SCLY, PCDHGB4, BORCS5, PBRM1, COBL, DUSP16, BIRC6, ADGRG7, SYT10, ADGRL1, ALPG, LRRC8A, DCAF4, SYBU, OR51E2,
SVIL, LPIN2, LRCH3, OPN1LW, MINDY2, KRTAP13-4, ARHGAP5, DBP, MPHOSPH8, NECTIN1, SLC38A12, DCAF11, LBX1, RBL2, BCL9L, LIPH, ADGRF1, CATSPERT, SMG7, ZNF99, HIF3A, GAPDHS, AARS2, IRX2, USP42,
MLH3, DPYSL4, MRPL57, LAMA1, NEU3, MYH4, TTC27, RGS3, FMN2, EHBP1L1, EED, POF1B, ZNF549, GOLGB1, AFF3, DHX8, CDC42BPG, CREG1, VSIG10L, ITGBL1, ZFP69B, SANBR, BLOC1S5, GALNTL5, ITGB1,
ITIH1, SLC47A2, SLC22A25, CLN8, BSN, SERHL2, SETBP1, CD93, ARHGAP31, SLC25A47, NAALADL2, PDE4DIP, NOL10, XIRP2, XIAP, DNAH2, KSR1, FITM1, PPP2R2D, DNAH5, ATP10A, LGALS4, TTN, GPT2, PRAMEF2,
TSGA10, ARPC1B, EFR3A, CCDC68, AKR1A1, HERC2, TRIT1, NUP214, PRDM16, OR8K5, GRB7, DNASE2B, PRRC1, INTS3, SFT2D1, UBAP2, FOXI2, EXOC2, OR6B1, MOCS1, GUCY2C, LY6G5C, TBC1D13, MDH2, AP1G1,
GBP3, MAP2K5, KIF20A, ABCC9, NEURL4, WDR72, OR6B3, HNF4A, CELSR1, SCLT1, VNN2, JADE2, WDR43, THSD4, USO1, CLK3, CYP4V2, CHGB, LRP2, CAVIN4, IFT140, TMEM132B, ANKRD36, KMT2E, VPS16,
MMP17, IDH1, GPR179, NIT1, CXCL16, CBLC, COPS8, CTDSPL2, RAI1, DSCAM, HLA-B, EPB41L1, TMEM63B, ZFHX3, SPATA7, ZNF860, NTM, WDR49, PIK3C2A, PHACTR4, KIF25, AKR7L, PALM, PCDHGB1, PCDH19,
ATAD3B, BCLAF1, IQCE, UGT2A1, NIBAN3, CRTC2, PER1, FTSJ3, OGDH, ICAM5, HIVEP2, PTK7, KRTAP5-2, EIF2AK1, KRT36, ZNF251, MFSD2A, LHFPL1, NUTM2B, RASGRP3, BTBD1, CTSE, SERPINB10, CAMTA1, ZNF607,
MDS2, PAK2, CLASP2, SLC26A10P, P3H1, NWD1, TTC22, CNTN5, SORCS1, ACCSL, TP53, SEMA3F, ZNF267, CIT, NSMCE4A, GPA33, MTTP, DGKH, GDF15, ZNF532, PELP1, ARHGAP45, OR5K2, TPTE2, DSN1,
HTR3A, KBTBD3, ADGRD2, ZNHIT2, FNBP1L, GTPBP1, DDX25, SLC10A1, OTOA, PPARGC1B, AKAP6, COL20A1, TBL2, USP49, CPNE1, SH3RF2, ULK1, ADGRA1, EPHX3, SLC9A9, CPAP, PCDHAC2, SCGN, SPEG, TNFRSF13C,
EIF4E, COL16A1, ANO4, TMEM123, DNAH6, ANKRD36C, PLPP3, RAB23, CASS4, COL6A3, DOCK6, GLE1, SNX32, MS4A13, ARHGAP42, PCK2, MACF1, MAPK9, CAPN15, TMPRSS3, SMC6, DNAI3, LRR1, C2CD2, GPR183,
PRDM4, MUC12, CEP350, MAP1B, GPR108, WIZ, ADGRA3, ASTN1, CYP3A43, CSMD1, MCM3, SBNO1, GPRC5A, RSBN1L, ESR1, PRKAG2, TSC22D1, LRIG1, SLC26A4, ARSH, HEPH, CNTNAP2, UACA, OCA2, SNRNP35,
THADA, OGDHL, BSCL2, ABCG4, SLC16A7, NBEAL2
